Organism: Saccharomyces cerevisiae
Source: YeastEnrichr library GO Molecular Function 2018
Set type: genes annotated to a Gene Ontology molecular function

Genes (47):
YIL082W-A, YBR012W-B, YER160C, YPL257W-B, YLR410W-B, YOL103W-B, YER138C, YOR142W-B, YPR158C-D, YMR050C, AI2, YOR192C-B, YNL054W-B, YJL113W, YJR029W, YAR009C, YBL005W-B, YPR137C-B, YDR210C-D, AI1, YDR261W-B, YGR161C-D, YDR098C-B, YGR109W-B, YGR027W-B,
YHR214C-B, YOR343W-B, YBL100W-B, YGR161W-B, YML039W, YDR261C-D, YPR158W-B, EST2, YHL009W-B, YLR157C-B, YMR045C, YDR316W-B, YML045W, YDR034C-D, YJR027W, YLR227W-B, YFL002W-A, YGR038C-B, YCL019W, YDR210W-B, YNL284C-B, YDR365W-B

Gene list: RNA-directed DNA polymerase activity (GO:0003964)
